GO term: negative regulation of reactive oxygen species biosynthetic process
Species: Danio rerio
Database: Gene Ontology annotations
Description: Any process that stops, prevents or reduces the frequency, rate or extent of reactive oxygen species biosynthetic process.
Identifier: GO:1903427
Synonyms: down regulation of reactive oxygen species anabolism; down regulation of reactive oxygen species biosynthesis; down regulation of reactive oxygen species biosynthetic process; down regulation of reactive oxygen species formation; down regulation of reactive oxygen species synthesis; down-regulation of reactive oxygen species anabolism
Parent terms: is a negative regulation of biosynthetic process; is a regulation of reactive oxygen species biosynthetic process; is a negative regulation of reactive oxygen species metabolic process
Regulates: negatively regulates reactive oxygen species biosynthetic process
Aspect: biological process
Evidence codes: IGI genetic interaction; IMP mutant phenotype; ISS sequence or structural similarity

Genes annotated directly (3):
- abcb7 (ATP binding cassette subfamily B member 7): involved in, ISS
- hace1 (HECT domain and ankyrin repeat containing E3 ubiquitin protein ligase 1): acts upstream of or within, IGI with ZFIN:ZDB-MRPHLNO-121211-3, ZFIN:ZDB-MRPHLNO-130913-1, ZFIN:ZDB-MRPHLNO-180424-1 PMID:29024245; IMP PMID:29024245
- park7 (parkinson protein 7): involved in, ISS
